Gene list: NCIH1341
Species: Homo sapiens
Database: Harmonizome dataset CCLE Cell Line Gene CNV Profiles
Description: disease: carcinoma; small cell lung cancer (lung primary) (Cell Line Ontology, CLO_0007988)
Set type: cell line
Association: gene-cell line associations by copy number variation of gene across cell lines
Measurement: copy number variation by microarray

High copy number (76):
- SRSF7 (serine and arginine rich splicing factor 7)
- GALM (galactose mutarotase)
- SAMD12-AS1 (SAMD12 antisense RNA 1)
- BCL11B (BCL11 transcription factor B)
- STK40 (serine/threonine kinase 40)
- LSM10 (LSM10, U7 small nuclear RNA associated)
- OSCP1 (organic solute carrier partner 1)
- EARS2 (glutamyl-tRNA synthetase 2, mitochondrial)
- GGA2 (golgi associated, gamma adaptin ear containing, ARF binding protein 2)
- COG7 (component of oligomeric golgi complex 7)
- TAFA2 (TAFA chemokine like family member 2)
- ZDHHC14 (zDHHC palmitoyltransferase 14)
- CPNE8 (copine 8)
- USP17L25 (ubiquitin specific peptidase 17 like family member 25)
- USP17L6P (ubiquitin specific peptidase 17 like family member 6, pseudogene)
- USP17L19 (ubiquitin specific peptidase 17 like family member 19)
- USP17L17 (ubiquitin specific peptidase 17 like family member 17)
- USP17L15 (ubiquitin specific peptidase 17 like family member 15)
- USP17L13 (ubiquitin specific peptidase 17 like family member 13)
- USP17L12 (ubiquitin specific peptidase 17 like family member 12)
- USP17L11 (ubiquitin specific peptidase 17 like family member 11)
- USP17L10 (ubiquitin specific peptidase 17 like family member 10)
- USP17L18 (ubiquitin specific peptidase 17 like family member 18)
- USP17L9P (ubiquitin specific peptidase 17 like family member 9, pseudogene)
- USP17L24 (ubiquitin specific peptidase 17 like family member 24)
- USP17L27 (ubiquitin specific peptidase 17 like family member 27)
- USP17L20 (ubiquitin specific peptidase 17 like family member 20)
- USP17L22 (ubiquitin specific peptidase 17 like family member 22)
- USP17L5 (ubiquitin specific peptidase 17 like family member 5)
- USP17L28 (ubiquitin specific peptidase 17 like family member 28)
- USP17L21 (ubiquitin specific peptidase 17 like family member 21)
- USP17L29 (ubiquitin specific peptidase 17 like family member 29)
- USP17L30 (ubiquitin specific peptidase 17 like family member 30)
- USP17L26 (ubiquitin specific peptidase 17 like family member 26)
- ESPNP (espin pseudogene)
- UBXN2B (UBX domain protein 2B)
- CYP7A1 (cytochrome P450 family 7 subfamily A member 1)
- PRDM14 (PR/SET domain 14)
- SDCBP (syndecan binding protein)
- NSMAF (neutral sphingomyelinase activation associated factor)
- MTFR1 (mitochondrial fission regulator 1)
- DEFB131A (defensin beta 131A)
- XKR9 (XK related 9)
- TRAM1 (translocation associated membrane protein 1)
- LOC286190
- LACTB2 (lactamase beta 2)
- NCOA2 (nuclear receptor coactivator 2)
- ARMC1 (armadillo repeat containing 1)
- BHLHE22 (basic helix-loop-helix family member e22)
- LOC401463
- LINC00251 (long independently transcribed non-coding RNA 251)
- LINC01289 (long independently transcribed non-coding RNA 1289)
- TOX (thymocyte selection associated high mobility group box)
- PDE7A (phosphodiesterase 7A)
- CYP7B1 (cytochrome P450 family 7 subfamily B member 1)
- PREX2 (phosphatidylinositol-3,4,5-trisphosphate dependent Rac exchange factor 2)
- COPS5 (COP9 signalosome subunit 5)
- LINC01299 (long independently transcribed non-coding RNA 1299)
- SNORD87 (small nucleolar RNA, C/D box 87)
- SNHG6 (small nucleolar RNA host gene 6)
- MCMDC2 (minichromosome maintenance domain containing 2)
- TCF24 (transcription factor 24)
- PPP1R42 (protein phosphatase 1 regulatory subunit 42)
- PTTG3P (pituitary tumor-transforming 3, pseudogene)
- LINC00967 (long independently transcribed non-coding RNA 967)
- CRH (corticotropin releasing hormone)
- DNAJC5B (DnaJ heat shock protein family (Hsp40) member C5 beta)
- RRS1 (regulator of ribosome synthesis 1)
- RRS1-DT (RRS1 divergent transcript)
- MIR124-2HG (MIR124-2 host gene)
- MIR124-2 (microRNA 124-2)
- ADHFE1 (alcohol dehydrogenase iron containing 1)
- NKAIN3 (sodium/potassium transporting ATPase interacting 3)
- GGH (gamma-glutamyl hydrolase)
- TTPA (alpha tocopherol transfer protein)
- LOC286189

Low copy number (292):
MIR1972-1, PDXDC2P-NPIPB14P, MIR1972-2, PDPR, SNCA, LINC00470, ADCYAP1, NDC80, CBX3P2, SMCHD1, VAPA, NAPG, ANKRD20A5P, CYP4F35P, CXADRP3, CIDEA, PTPN2, MIR4526, AFG3L2, TUBB6, PSMG2, CEP76, CHMP1B, SPIRE1, TXNDC2,
TWSG1, RALBP1, PPP4R1, NDUFV2, LRRC30, RAB12, MYH8, MC2R, ZNF519, MC5R, DEPTOR, MPPE1, USP14, THOC1, CEP192, CETN1, TYMSOS, TYMS, CLUL1, DLGAP1-AS3, LINC00526, DLGAP1-AS1, METTL4, MARK3, YES1,
TGIF1, MIR3156-2, POTEC, SEH1L, PRELID3A, MIR5190, LDLRAD4-AS1, LOC100192426, LINC00668, THRB, MIMS1, TAS2R46, ANKRD12, MYL12A, AKAIN1, ZBTB14, LPIN2, LOC727896, MYOM1, PIEZO2, APCDD1, GNAL, MIR3976, TMEM200C, MIR4317,
MTCL1, ARHGAP28, RAB31, RNMT, SCN9A, RMDN2, GRIA1, DLGAP1-AS5, LINC00667, MYL12B, EPB41L3, EMILIN2, CMKLR1, ROCK1P1, ANKRD30B, XKR3, ROR1, LAMA1, PIGN, ENOSF1, TUBBP5, C18orf61, MYLK4, AMPH, CAMK1G,
MIR3976HG, ARHGEF28, LDLRAD4, LCE1E, PTPRM, LCE1D, GLDC, CTNNA3, LINC01387, GALNT13, RNA5SP411, PRB2, LINC02167, ELMO1, POLR3A, RPS24, LINC00856, LOC100130700, SEPTIN14P20, DLGAP1, TMEM132B, PPIF, LOC146481, LOC283914, PLAC9,
TMEM254, PGBP, IMPA2, MIR1538, NQO1, NOB1, UBE2MP1, B3GALT2, SLC38A7, E2F4, MATCAP1, ELMO3, NOL3, FBXL8, SLC9A5, EXOC3L1, TMEM208, FHOD1, MIR328, HSF4, FBXL9P, PLEKHG4, TPPP3, TANGO2, LINC00842,
NRN1L, EDC4, MBL1P, TMEM26, GOT2, CA7, TERB1, NAE1, DYNC1LI2, COG8, PDF, NFAT5, NIP7, TMED6, VPS4A, LRRC36, KCTD19, PDP2, RRAD, CDH16, CES4A, CIAO2B, SNORA46, SNORA50A, TERF2,
B3GNT9, TRADD, SLC12A4, CTRL, DPEP3, LCAT, PSMB10, HSD11B2, AGRP, ZDHHC1, ENKD1, C16orf86, THAP11, NUTF2, EGR2, ADO, COLEC12, RTKN2, DYDC2, DYDC1, BEAN1, LINC00920, CDH5, ANXA2P3, SIRT1,
HERC4, DNAJC12, SUPV3L1, SRGN, VPS26A, GINS3, NDRG4, SETD6, DLG5-AS1, PBLD, HNRNPH3, ATOH7, CCL22, CYB5B, VDAC2, COMTD1, SAMD8, PRSS54, CBFB, CES3, PHAF1, PARD6A, ACD, ESRP2, DPEP2,
PSKH1, NFATC3, RIPOR1, PLA2G15, ATP6V0D1, GFOD2, CENPT, ARL2BP, NRBF2, MRLN, PRXL2A, CKLF, CKLF-CMTM1, CMTM4, CMTM1, CMTM2, CMTM3, TK2, CABCOCO1, CDK1, SFTPA2, TACR2, NEUROG3, FAM241B, DDX21,
KIFBP, HK1, CCAR1, SNORD98, MIR140, ADGRG1, ADGRG5, DOK4, POLR2C, CCDC102A, COQ9, DNA2, SLC25A16, USB1, ZNF319, MMP15, CIAPIN1, CCL17, HAS3, CHTF8, SNTB2, DUSP13B, CSNK2A2, CFAP20, CFAP263,
MIR138-2, CARMIL2, SLC7A6, ADGRG3, DDX28, PSME3IP1, RSPRY1, RANBP10, TSNAXIP1, FAM133CP, LOC441666, SFTPD, MYOZ1, DNAJC9, MRPS16, PLA2G12B, OIT3
